Organism: Homo sapiens
Source: Harmonizome dataset DGIdb Drug Targets 2026
Set type: drug
Association: protein-drug associations by data aggregation and curation
Measurement: association by data aggregation

Genes (15):
- ODC1 (ornithine decarboxylase 1)
- SMOX (spermine oxidase)
- MTAP (methylthioadenosine phosphorylase)
- ATF2 (activating transcription factor 2)
- ARG2 (arginase 2)
- KCNA1 (potassium voltage-gated channel subfamily A member 1)
- PLA2G2A (phospholipase A2 group IIA)
- NR5A1 (nuclear receptor subfamily 5 group A member 1)
- APC (APC regulator of Wnt signaling pathway)
- XIAP (X-linked inhibitor of apoptosis)
- MYCN (MYCN proto-oncogene, bHLH transcription factor)
- TGM2 (transglutaminase 2)
- JUN (Jun proto-oncogene, AP-1 transcription factor subunit)
- PRL (prolactin)
- EHMT2 (euchromatic histone lysine methyltransferase 2)

Set: EFLORNITHINE
Link: https://dgidb.org/results?searchType=drug&searchTerms=EFLORNITHINE
